Organism: Caenorhabditis elegans
Source: Gene Ontology annotations
Aspect: biological process
Evidence codes: IBA biological aspect of ancestor; IEA electronic annotation

Genes annotated directly (2):
- slc-30A9: involved in, IEA; IBA
- toc-1 (similar to Transporter Of divalent Cations): involved in, IBA

Genes annotated directly: involved in, IEA (9):
slc-30A5, zipt-1, zipt-11, zipt-2.1, zipt-2.2, zipt-2.3, zipt-2.4, zipt-3, zipt-9

Further genes annotated to more specific terms (9):
- cdf-1
- cdf-2 (Cation efflux protein cytoplasmic domain-containing protein)
- ttm-1
- zipt-13 (Zrt (ZRT), Irt- (IRT-) like Protein Transporter)
- zipt-15
- zipt-16 (Zrt (ZRT), Irt- (IRT-) like Protein Transporter)
- zipt-17 (Zrt (ZRT), Irt- (IRT-) like Protein Transporter)
- zipt-7.1
- zipt-7.2

GO term: zinc ion transport
The directed movement of zinc (Zn II) ions into, out of or within a cell, or between cells, by means of some agent such as a transporter or pore.
Identifier: GO:0006829
Synonyms: zinc II ion transport; zinc transport
Parent terms: is a transition metal ion transport
Child terms with annotated genes: zinc ion transmembrane transport (17)
